maturation of SSU-rRNA
Escherichia coli K-12, Gene Ontology annotations

Any process involved in the maturation of a precursor Small SubUnit (SSU) ribosomal RNA (rRNA) molecule into a mature SSU-rRNA molecule.

Identifier: GO:0030490
Synonyms: SSU-rRNA maturation
Parent terms: is a rRNA processing; part of ribosomal small subunit biogenesis
Child terms with annotated genes: rRNA acetylation involved in maturation of SSU-rRNA (1)
Aspect: biological process
Evidence codes: IBA biological aspect of ancestor; IDA direct assay; IEA electronic annotation; IGI genetic interaction; IMP mutant phenotype

Genes annotated directly (7):
- rng (RNase G): acts upstream of or within, IDA PMID:32343306; IMP PMID:32343306
- ybeY (endoribonuclease YbeY): acts upstream of or within, IMP PMID:20807199; IMP PMID:24901994
- rsmA (16S rRNA (A(1518)/A(1519))-N(6)-dimethyltransferase): acts upstream of or within, IGI with rbfA PMID:23387871
- rbfA (30S ribosome binding factor): acts upstream of or within, IGI with rsmA PMID:23387871; IMP PMID:9422595 | involved in, IEA
- rimM (ribosome maturation factor RimM): acts upstream of or within, IMP PMID:9422595 | involved in, IBA
- rnm (RNase AM): acts upstream of or within, IDA PMID:32343306; IMP PMID:32343306
- rimJ (ribosomal-protein-S5-alanine N-acetyltransferase): acts upstream of or within, IGI with rpsE PMID:20176963

Further genes annotated to more specific terms (1):
tmcA
